BCL6B (BCL6B transcription repressor)
Homo sapiens, ChEA3 tissue library, prostate

Content: genes co-expressed with the factor in samples of this tissue

Co-expressed genes (300):
CDH5, PECAM1, SOX18, CLDN5, CCL15-CCL14, CLEC14A, ACVRL1, TEK, ESAM, ESM1, MYCT1, ANGPT2, ECSCR, ICAM2, CETP, CARD16, TCN2, CD93, MMRN1, RP11-696L21.2, RPL23AP41, TM4SF18, DLL4, TM6SF1, RP11-1018J11.1,
RPL7AP64, CTD-2302E22.1, RPL9P2, ARHGEF15, RP11-10D7.5, RP11-216L13.16, OR1L8, RASIP1, TRAV8-5, FTLP15, WI2-2334D6.1, RP1-101K10.4, RP11-61K20.1, MMP1, SLC25A6P4, CLEC1A, AC013470.8, RAB11AP1, LCN6, RP1-290F12.3, AKR1B1P7, OR4C46, RP11-439I14.1, ZNF705B, FTLP5,
SPATA3, CTB-47B8.1, RP11-793I11.1, RP11-561B11.1, FABP5P10, EIF1P3, ATP5PBP6, AC002310.17, RP3-399J4.2, RBMX2P5, RPL7P56, RPL11P5, CTD-2046J7.1, UBA52P3, HMGB1P29, RP11-1099M24.8, RPS7P13, ARPC3P5, LRRC17, UBBP5, RP11-307L3.2, GUSBP8, AP000281.1, RPL15P21, RPL17P2,
RPL12P39, RPL21P103, AC004692.5, RP11-335F8.2, RPS26P11, RP1-181J22.1, MYL12AP1, BDH2P1, SLC25A6P2, RP11-3K16.1, RP11-686D22.7, RP11-864G5.1, MTND4LP1, PGDP1, RP11-123J14.1, AC068522.4, PMP22, ERP29P1, RPS26P54, RP11-193E15.4, TPT1P2, PRR29, ARF4P1, RPL35P9, RPLP0P7,
RP11-454P7.1, RPL12P34, RPL27AP8, RPL34P27, RPS27AP1, RP11-438P9.2, RP11-316E14.2, RP11-606P2.1, RP11-259P15.4, RP11-336N8.3, AC012065.5, IFITM9P, HNRNPA1P71, RP11-114F3.2, IGSF23, RP11-255I10.1, AMD1P2, RP11-218F4.2, CTD-2515H24.1, RP13-258O15.1, RP11-173E2.1, RP11-166B14.1, RPL7P49, HNRNPA1P24, PSG9,
CTD-2587H24.1, FTLP2, FDPSP5, HSPA8P20, SLC25A5P2, GMFG, UBE2D3P1, HTR1B, XXBAC-BPG248L24.12, RPLP1P13, RP11-248J23.5, RP11-3D23.1, RPL21P67, RPL31P63, RPL3P11, LSM3P2, RP11-30K9.1, RP11-73B8.1, RPL5P28, GNG11, RP11-467I20.3, TOMM20P4, RPL34P18, RPL35AP21, ATP5MC2P4,
RP11-84H6.1, CTD-2228K2.2, GAPDHP31, RP11-407P2.1, GAPDHP14, HMGB1P13, EFEMP1, RP11-346C16.4, TUBBP9, ZNF705D, BTF3P13, RPL7P12, RP11-713C19.2, GAPDHP76, EIF4A2P4, RP11-449L13.2, RPL5P25, EIF3LP1, STC1, GS1-44D20.1, RP11-715J22.1, PSMC1P9, RP4-792G4.3, RPL23AP75, HMGB1P26,
LRRC43, YWHAZP2, ZNF705G, AC002069.5, RPL21P10, RP11-941H19.2, ELOCP2, RPL3P10, HNRNPA1P23, RHOJ, HMGB3P5, RPL31P35, PDGFD, EIF4A1P9, RP1-249H1.3, RP11-680H20.1, HNRNPA3P7, GS1-21A4.2, RPS15AP38, RPSAP7, RPL21P127, ADGRF5P2, RP11-157F20.1, NDUFB4P12, AP000797.1,
EEF1B2P1, RPL13AP23, AC097711.1, RPL7P38, RPS4XP20, RPL21P65, NPM1P32, RP1-228H13.1, RP11-435F17.1, RP11-129B9.1, RPL21P132, PHOX2A, LA16C-360H6.2, RPL15P2, LYVE1, KDR, LCN10, AC098824.6, RPL3P5, RPL36AP40, RPL12P35, NPFF, GAPDHP66, H3C9P, RP1-292B18.1,
RPL17P26, GAPDHP28, DNAJB5P1, GPATCH11P1, RP11-325E14.2, PPIAP15, RPL12P41, RPL17P43, NOP56P1, RPL7P13, RP1-127B20.4, RGS4, RPL10AP5, SETP4, RPL5P6, AC013429.5, FLT1, APOL3, GIMAP4, RNASE1, RPL12P8, ITGB3, B2M, RPL36AP21, EIF3LP2,
RP11-324H7.1, RP11-123M21.2, PLVAP, AC008694.2, RPL17P33, HMGB1P4, ST13P19, ANXA2P2, RP11-43D4.2, RP11-761B3.1, RGCC, RPS3AP49, RPL21P4, AP000357.4, MCAM, CFI, BTF3P10, RP11-209A2.1, RPL21P11, RPL7P24, POSTN, RPL21P2, AC073072.7, NPM1P31, HNRNPA1P56,
AC079834.1, RPL7P59, AC111155.1, TMEM71, RPL35P1, PROS2P, RP3-431C21.1, IL3RA, HNRNPCP6, VAMP5, ATP5F1AP3, ARHGDIB, TMEM204, RSU1P1, RP11-392P7.1, RPS15AP24, RPL21P39, VWF, AC011933.2, RP11-745A24.2, RPL14P3, SH2D3C, RP5-1009N12.1, RP11-9D8.1, CCDC197
